Disease: juvenile neuronal ceroid lipofuscinosis 10
Species: Homo sapiens
Database: GenCC gene-disease validity submissions
Identifier: MONDO:0979373

Genes (1):
- CTSD (cathepsin D): supportive (autosomal recessive, Orphanet) PMID:32412666 PMID:34684815
